Organism: Homo sapiens
Source: DisGeNET, all sources
Class: Disease or Syndrome

Score 0.3 or more (4):
- FTO (FTO alpha-ketoglutarate dependent dioxygenase)
- APOA1 (apolipoprotein A1)
- CETP (cholesteryl ester transfer protein)
- APOA5 (apolipoprotein A5)

Score 0.1 to 0.3 (4):
LEP, MC3R, MC4R, ADIPOQ

Score below 0.1, mostly text-mined (183):
INS, LEPR, POMC, PPARG, ADRB3, APOE, BDNF, DRD2, FABP4, GCG, GPT, ENPP1, PPARA, ALMS1, NMU, ANGPTL4, AMD1, BCL2, CAT, CNR2, FAAH, GNB3, GRN, HP, IGF1,
IL10, IL17A, MMP9, PON1, RBP4, TST, UCP2, UCP3, VEGFA, OLFM4, SIRT1, PNPLA3, TMEM18, ACACB, ADA, ADCY3, ALB, AKR1B1, AMY1A, AMY1B, AMY1C, ANGPT1, AQP7, ARSD, ATP5F1E,
BBS2, BBS4, BCKDHB, BNIP3, DST, CALCR, CALR, CD5L, CD69, CNP, CNR1, CORD1, CRP, DNMT1, DRD4, ELAVL2, FAT1, FDXR, GAD2, GC, GCKR, GH1, GHR, GHSR, GIPR,
GPX1, GPX4, GPX5, GYS2, HFE, HSD11B1, IGF2, IMPDH2, IRS1, ITIH4, KCNC2, LGALS1, LMNA, LMX1B, LPL, MEST, MMP2, MSRA, MT-ATP6, MT-CYB, MTNR1B, NOS3, NPY2R, NUCB2, TNFRSF11B,
OXTR, SERPINE1, PCK1, PCSK1, PEX1, PGF, PLIN1, PMAIP1, MAP2K5, PYY, PTH, PTPRN2, PTPRS, SNORA73A, RORC, SORT1, SAA1, SCD, SFRP5, SCG5, SLC6A4, SLC6A8, SOD2, STAT3, TGFB1,
TNF, UCP1, MKKS, NR0B2, PDE8B, PER3, WASF1, SOCS3, ARHGEF2, LRAT, GDF15, HDAC4, NAMPT, RAMP2, CTPP, EBP, HCP5, RRAS2, NEDD4L, SH2B1, FGF21, MYCBP, FETUB, ACAD8, IL22,
SOST, TNNI3K, ZNF771, KLF13, NLK, GHRL, TM6SF2, LRP1B, MAGEL2, RETN, TNMD, HIF3A, AKTIP, KCTD15, MBOAT7, STEAP4, TMEM134, LIMD2, ARID5B, MCHR2, LINC00839, NMS, GNPDA2, SKA1, GPX6,
ENHO, MIR17, MIR216A, MIR27A, MIR412, RAMP2-AS1, MIR1203, MIR642B

Disease: Pediatric Obesity
UMLS: C2362324
